uncrossed tecto-bulbar tract
Danio rerio, Alliance of Genome Resources curated wild-type expression

Identifier: ZFA:0000296
Parent terms: is a tecto-bulbar tract
Aspect: zebrafish anatomy

Genes expressed here (1):
- mpz (myelin protein zero): (Adult, immunohistochemistry) PMID:21452240
